Organism: Homo sapiens
Source: ChEA3 tissue library, hematopoietic
Content: genes co-expressed with the factor in samples of this tissue

Co-expressed genes (300):
TPT1, ESYT2, SYNGAP1, SPNS2, TNRC18, SPN, MBOAT7, PIEZO1, KCNAB2, DDX17, RPL22, GRIK5, HNRNPUL1, RNF220, SRRM2, CHST11, PLXND1, GNA15, CPXM1, ZMIZ1, ARF3, MTA1, ACIN1, DLG4, ETS2,
ABCC1, RPL26, ATXN2L, SRSF5, SMIM17, LENG8, NUFIP2, PPP6R1, TMEM164, MSI2, TBC1D9B, BAHCC1, CHPF2, HNRNPUL2, NCKAP1L, MCL1, BLTP2, RPS4X, SZRD1, RHPN1, RP11-488L18.4, SF1, PBX2, GTF2I, CICP14,
ARHGEF2, KMT2D, RPS24, DOCK2, PI4KA, MYO15B, NCOR2, PRRC2A, PRR12, RPL6, RP3-431A14.4, NR1I2, HNRNPUL2-BSCL2, KDM5C, NOP53, CPA3, MLLT6, LRCH4, VIM, SERTAD2, EEF2, MACROH2A1, MYO18A, SLC25A29, MSN,
SRCAP, POM121, CCNI, ATN1, PPAN-P2RY11, ANP32A, TRA2B, CNOT3, GANAB, SEPTIN6, FLT3, DGKZ, P2RY4, PTP4A1, ATP8B4, POLR2A, ARRB1, NOTCH1, TAF15, NRROS, INPPL1, ANXA1, ATP2A2, HOXB3, COL4A5,
SLC38A10, CHD3, P2RY8, LMO2, ARHGAP4, STT3B, MAPK8IP3, ZNF768, CCDC188, PKD1P1, RPL10A, CBFA2T3, SLC17A9, PTTG1IP, UBE2E1, KLF6, AKT1, GNB1, LSM14B, TGOLN2, ACTR1B, STING1, SUN2, PLCB2, MEGF6,
RP11-1212A22.1, CELF2, LZTS2, PBXIP1, HNRNPL, RP11-958N24.1, ZNF219, FBXL19, ACTN4, JUN, AFF1, RAI1, HNRNPA3, TMEM123, IRF2BP2, HNRNPK, MYADM, RP4-816N1.8, TPM4, XBP1, CLIP2, CIC, ERLIN1, STK26, GOLGA8N,
ZBTB12, EIF4H, NOP9, ZDHHC8, H1-10, RALGDS, ST3GAL4, ITPRID2, HDAC10, CLCN7, ACTR2, ARHGEF6, FOSB, DDX39B, FBRS, ABHD2, MACF1, KDM2A, U2AF2, MLC1, ZNF609, PRAM1, BRD9, SNRNP70, AHNAK,
IGHD3-10, NUMA1, MEF2D, FAM78A, MLEC, KLF16, KRT17P2, INPP5D, DYRK1A, CTC-281F24.5, RPS15A, RPL7A, BTBD2, CAPNS1, ARHGAP35, RPS8, ANAPC2, IRAK3, PTBP1, HUWE1, PURB, RASAL3, TRGV1, ERF, CPT1A,
HCFC1, ELF4, RASGRP2, ATXN7L3, GRK2, PIK3R1, RIN3, IGHD2-8, CHD4, CPSF7, CABIN1, MEX3B, SUGP2, FBRSL1, MT-ND4L, MYB, CLSTN1, DCDC2B, EWSR1, TGFB1, MADD, MAZ, PABPC1, CPSF1, RALY,
HNRNPD, SSH3, TRGC1, HNRNPA0, CERS6, MARK2, ATF6B, PACS1, ATG16L2, IGKV1-22, MPRIP, RPL23AP42, MED12, PARP10, SFPQ, UNC13D, RPL11, PER1, OTUD4, TRBV27, MED13L, NANOGNBP3, PKN1, STMN3, RAB7A,
RPL7P4, ZNF512B, RPL12, FOSL2, PPP3R1, CD99, IER2, STX16, TSPOAP1, KHDRBS1, NACA, SF3A2, CARD9, OSBPL5, NUP210, KRT17P6, UBA1, SH3BP1, PRSS57, WDR82, ADGRE5, TRBV6-7, RAB44, DENND11, LAMP1,
NSD1, USP20, DYNLL2, TRBV8-2, JUND, MDFI, WDTC1, PPTC7, ZNF185, YWHAEP1, EEF1G, BRD2, RPL37, MAMDC2, PTGER4, NEURL4, DCAF15, HHEX, CANX, OS9, SCAF4, POM121C, UBTF, SF3A1, RNF130

Transcription factor: RUNX1 (RUNX family transcription factor 1)
